Disease: hereditary spastic paraplegia 61
Species: Rattus norvegicus
Database: Alliance of Genome Resources disease annotations
Description: A hereditary spastic paraplegia that has material basis in mutation in the ARL6IP1 gene on chromosome 16p12.
Identifier: DOID:0110812
Synonyms: autosomal recessive spastic paraplegia 61; autosomal recessive spastic paraplegia type 61; spastic paraplegia-61; SPG61
Parent terms: is a autosomal recessive disease; is a hereditary spastic paraplegia
Evidence codes: IEA electronic annotation

Associated genes (1):
- Arl6ip1 (ARL6 interacting reticulophagy regulator 1): implicated via orthology, IEA based on ARL6IP1 (Hsa), Arl6IP1 (Dme)
